Organism: Canis lupus familiaris
Source: Gene Ontology annotations
Aspect: cellular component
Evidence codes: IBA biological aspect of ancestor; IEA electronic annotation

Genes annotated directly (4):
- DYNC2I1 (dynein 2 intermediate chain 1): colocalizes with, IBA; IEA
- DYNLT2B (dynein light chain Tctex-type 2B): colocalizes with, IEA
- NPHP1 (nephrocystin 1): is active in, IBA
- SPACA9 (sperm acrosome associated 9): is active in, IBA; IEA | located in, IEA

Genes annotated directly: located in, IEA (14):
IFT57, IFT54, DISC1, DZIP1, TTBK2, NEK8, A0A8I3S077, USH1G, CILK1, MOK, A0A8I3PC94, DNALI1, IFT38, PRKACA

Genes annotated directly: is active in, IBA | located in, IEA (11):
CFAP144 A0A8I3P4Q7 NPHP3 CEP126 IFT20 IFT88 IFT56 CFAP418 A0A8I3NKC2 NPHP4 CFAP36

Genes annotated directly: is active in, IEA (5):
- CPLANE2 (ciliogenesis and planar polarity effector complex subunit 2)
- KATNIP (katanin interacting protein)
- KCNF1 (potassium voltage-gated channel modifier subfamily F member 1)
- KCNQ1 (potassium voltage-gated channel subfamily Q member 1)
- MLF1 (myeloid leukemia factor 1)

GO term: ciliary base
Area of the cilium (also called flagellum) where the basal body and the axoneme are anchored to the plasma membrane. The ciliary base encompasses the distal part of the basal body, transition fibers and transition zone and is structurally and functionally very distinct from the rest of the cilium. In this area proteins are sorted and filtered before entering the cilium, and many ciliary proteins localize specifically to this area.
Identifier: GO:0097546
Synonyms: cilial base; cilium base; flagellar base; flagellum base
Parent terms: is a cellular anatomical structure; part of cilium
